Organism: Homo sapiens
Source: CellMarker 2.0
Tissue: Liver
Condition: Hepatocellular Carcinoma

Marker genes (3):
- CX3CR1 (C-X3-C motif chemokine receptor 1): review (PMID 35304295)
- FCGR3A (Fc gamma receptor IIIa): review (PMID 35304295)
- TBX21 (T-box transcription factor 21): review (PMID 35304295)

Cell type: Circulating natural killer cell, Liver, Hepatocellular Carcinoma
Papers: Understanding initiation and progression of hepatocellular carcinoma through single cell sequencing. Biochimica et biophysica acta. Reviews on cancer 2022 (PMID 35304295)
